ZNF776 human tf ARCHS4 coexpression
Homo sapiens, Enrichr library ARCHS4 TFs Coexp

Set type: genes whose expression correlates most with the named gene across public RNA-seq samples
Resource: http://amp.pharm.mssm.edu/archs4

Genes (299):
AASDHPPT, ABCA9, ABLIM2, AC003006.7, AC007326.1, AC007347.1, AC024560.3, ACOT11, ACVR1C, AGO3, AKAP7, AKR1B15, AL023806.1, ALG11, ALPK1, AMN1, ANGEL2, ANKRD12, ANKRD44, AP006285.1, AP006285.2, AP4S1, APC, APOL4, ASB3,
ASB8, ASNSD1, ATF7IP, ATP13A5, ATPAF2, ATXN2, B4GALNT2, BAZ2B, BEX4, BRD8, BRWD1, BTF3L4, C18orf32, C1QTNF2, C4orf36, CCDC122, CCDC125, CCP110, CDKL3, CFAP44, CFAP69, CFL1P1, CHD2, CLCC1, CLCN3P1,
CLK3, CLK4, CLN5, CNEP1R1, CPEB4, CREB5, CRMP1, CYB5R4, DDHD1, DDX5, DELEC1, DGKE, EFCAB3, EFHC1, EIF1AD, EIF4E, EPC1, EPM2AIP1, EPS15P1, ERICH6, ERV3-1, ETNK1, FAM171B, FAM228B, FAM241A,
FBXL20, FBXO21, FBXO25, FEM1C, FGF12, FNBP1L, FSIP2, FUBP1, FZD3, GABPA, GAD1, GADL1, GALK2, GARNL3, GNG2, GPR137C, GSTA4, HELB, HLA-K, HLA-L, HMGB3P3, HSPA13, HTN1, HYAL4, IFRD1,
IGFL4, INTU, ISL1, IST1, JPH1, KDM4C, KIAA1328, KIAA1958, KLHL15, KLHL24, KLHL7, KLRD1, KMT2E, KRT8P14, LATS1, LCORL, LMAN2L, LNPEP, MANEAL, MAP3K2, MARCHF5, MARCHF7, MBD5, MDM4, MED17,
MED28, MEIS1, MKLN1, MLF1, MLLT11, MMS22L, MORC3, MRLN, N4BP2L2, NPAP1, NXNL2, ODF2L, OLA1P3, PARP8, PCDHA10, PCDHA4, PCDHA6, PCF11, PCNX4, PDE8A, PFKFB2, PFN2, PIAS1, PIGA, PJA2,
PLEKHD1, POGZ, POU2F1, PP2D1, PPP1R9A, PTEN, PTP4A1, RAB33B, RAB8B, RBM12B, RBM39, RBM5, RCN2, REDIC1, REEP1, REV3L, RLF, RLIM, RND3, RNPC3, RO60, RP11-1264N5.1, RP11-153M7.3, RP11-168A11.4, RP11-217O12.1,
RP11-244E17.1, RP11-437B10.1, RP11-455G16.1, RP11-467H10.1, RP11-529H22.1, RP11-586D19.1, RP11-640N20.8, RP11-646I6.3, RP11-64D22.1, RP11-678L1.1, RP11-728K20.1, RP5-1063M23.3, RPAP2, RPS18P9, RRAGB, RRN3P1, RSPRY1, RUFY2, SAMTOR, SDHAF4, SERINC1, SETBP1, SFT2D2, SHOC2, SLC14A2,
SLC16A14, SLC18A1, SLC22A25, SLC25A34, SLC30A8, SLC33A1, SLC60A2, SLFN12L, SMN2, SNX16, SPATA6L, SPATA7, SPDYE9, SRGAP3, SRMS, SRSF5, SSBP2, ST8SIA4, STK33, STX7, TADA1, TCAF2, TCEANC2, TCP11X1, TCP11X2,
TCTN1, TENT5A, TET2, TIAM1, TIGD1, TM2D3, TMC2, TMEM182, TMEM68, TNRC6B, TOX, TP53BP1, TPM3P9, TPTE2P2, TRAPPC2, TRIM26, TRIM52, TTC39B, TUT4, UBE2W, UBXN2B, USP33, VN1R108P, VPS13B, VSTM2A,
WSB1, WWOX, ZBTB21, ZBTB25, ZBTB37, ZFP82, ZKSCAN3, ZNF133, ZNF208, ZNF224, ZNF234, ZNF24, ZNF254, ZNF264, ZNF274, ZNF292, ZNF37A, ZNF37BP, ZNF382, ZNF415, ZNF425, ZNF426, ZNF429, ZNF431, ZNF432,
ZNF440, ZNF451, ZNF460, ZNF506, ZNF519, ZNF529, ZNF542P, ZNF551, ZNF559-ZNF177, ZNF562, ZNF585A, ZNF606, ZNF614, ZNF667, ZNF676, ZNF699, ZNF714, ZNF766, ZNF788P, ZNF791, ZNF8, ZNF814, ZNF844, ZNF92
